# FAM200B (zinc finger BED-type containing 11)

Organism: Homo sapiens
Source: ChEA3 tissue library, adipose
Content: genes co-expressed with the factor in samples of this tissue

Co-expressed genes (300):
ZCRB1, METTL5, C2orf76, DCTN6, RWDD1, PPCS, ATP5MG, ATP5PF, STX8, NDUFB4, SNAPIN, TOMM6, LSM3, FUNDC2, UQCRB, ISCU, RAB9A, TMEM230, MTIF3, ATP5PO, SVBP, SOD1, RBIS, PSMG2, CYSTM1,
COX7A1, WASHC3, NDUFA12, POLR2K, TMEM14B, AMZ2, PFDN1, RP11-178C3.1, MGST2, COMMD7, HIBADH, CHMP2A, SAP18, GTF3A, ACAT1, HIKESHI, COX6C, EIF3K, SNX3, POLR2J, NDUFS4, COMMD6, NEDD8, ACOT4, EBAG9,
NTAN1, MRPL24, ZNF541, SH3BGR, HMGN3, HINT2, NDUFA1, NIPSNAP2, PIN4, QDPR, SBDS, FAM120AOS, COPRS, MT-ND3, VPS29, ATP23, NDUFB3, MSRB2, SUCLG1, THOC7, TMEM218, TRAPPC3, LAMTOR5, GSTK1, STRADB,
POLR3GL, CKLF, IDNK, RTRAF, NDUFA8, DHRS12, SMIM30, SNRNP27, PNPLA4, LSM6, EAPP, BLVRA, TIMM10, SURF1, TMEM205, COA5, SMIM20, TTC1, GPN3, ETFRF1, VTI1B, MCEE, CHCHD4, BRK1, FRG1,
BLOC1S1, ATP6V0E1, MKKS, MOCS2, LYRM1, SRP14, PARL, MRPL20, PIGP, COX4I1, UNC50, ANAPC13, SLC66A3, COXFA4, TMEM126A, PPP1R7, NFU1, CSTA, PPP1R1A, DYNLRB1, EIF4EBP3, MTRES1, S100B, MARCHF2, PET100,
ACOT13, IAH1, TMEM254, BCAS2, SUB1, ATP5MK, FAIM, TMEM126B, NDUFA5, RIDA, FAH, MFF, NDUFB9, COX17, AIG1, DNAJC8, TUSC2, VCF2, OSCP1, NDUFA6, EMC2, CACYBP, PPA1, TOMM7, ESD,
SSU72, GOLGA7, ATP5F1E, COPZ2, PRDX3, PSMA3, AK6, IMMP2L, ATP5F1C, NUDT5, COX6B1, EMC3, TMEM14C, SKP1, BTBD6, PTPMT1, SDHAF3, SDHD, GLYAT, NDUFC1, ATRAID, SMIM19, NDUFB8, CCDC107, MRPS28,
PSMB1, PEX2, TMEM242, RBP4, DEMA1, PAIP1, EDF1, MTHFS, AK2, WDR83OS, CRYAB, TPRKB, NDUFB10, IDH3A, HIGD1A, MGST1, CALB2, PARK7, LTAP1, C18orf32, CZIB, TBCA, MRPL40, NAA20, ZMYND12,
POMP, PRKAG1, MRPS14, ACOX2, SEL1L2, NDUFA7, ABITRAM, IFTAP, CIB2, CAMTA1, MRPS21, RP11-54D18.2, HOXC9, GTF2A2, SF3B6, PMVK, ATP5ME, PHYH, GYPC, NMB, CD58, UBL5, S100A13, GPX4, NIPSNAP3A,
SYF2, NOAZFP, TRAPPC2L, ANAPC16, MTFR1L, NDUFA3, MRPL33, RHOXF1, RPP30, PLPBP, GABARAPL2, PLPP1, CISD3, PSMB4, ZNF271P, ARV1, MGST3, UFC1, PON2, CDC26, SUMO1, NUDT15, NDUFB5, DYNLL1, MANBAL,
KGD4, TMA7, BRF2, XPA, HDDC3, LYSET, RPS20, ADI1, DHRS7, SELENOW, UNC119, IFT43, CHPT1, RARRES2, SUPT4H1, ATP6V1F, S100A1, SAT2, CDNF, YPEL5, MT-CO2, LYRM9, DRAM2, RPL36AL, NSL1,
STEAP1, TIMM21, TMEM42, CMC4, NKAPL, MRPS33, PSMB6, MCUR1, BORCS7, PFDN5, PCMT1, DAD1, RNF130, PIR, ARLN, VDAC3, UROD, FUNDC1, ZFAND6, SRP9, PSMD4, SBDSP1, EIF2B1, SPAG16, PCBD1
